rno-miR-21-5p
Rattus norvegicus, miRDB v6.0

Method: targets predicted by MirTarget, scored from 50 to 100; a score above 80 is most likely real

Predicted targets, score 80 to 90 (43):
Epha4 Rsad2 Pitx2 Ola1 Elf2 Olfml2a Kbtbd7 Bcl11b Ppp1r3a Wwp1 Trappc8 Dmrtc2 Spry2 Jag1 Rab11a St6galnac3 Mrpl9 Nkiras1 Faslg Peli1 Ganc Dlgap1 Tagap Cd1d1 Ppp1r3b
Fnip1 Pcsk6 Ccl20 Ifrd1 Btg2 Mpp4 Il6r Kcnv1 Timp3 Dvl2 Akap6 Caskin1 Plekha1 Reck Ogn Nfib Tmem170a Edrf1

Predicted targets, score 90 to 100 (18):
- Adgrg2 (adhesion G protein-coupled receptor G2)
- Arhgap24 (Rho GTPase activating protein 24)
- Armcx1 (armadillo repeat containing, X-linked 1)
- Ccl1 (C-C motif chemokine ligand 1)
- Crebrf (CREB3 regulatory factor)
- Klf3 (KLF transcription factor 3)
- Ntf3 (neurotrophin 3)
- Pcmtd2 (protein-L-isoaspartate (D-aspartate) O-methyltransferase domain containing 2)
- Rasgrp1 (RAS guanyl releasing protein 1)
- Rimoc1 (RAB7A interacting MON1-CCZ1 complex subunit 1)
- Samd5 (sterile alpha motif domain containing 5)
- Sf3a1 (splicing factor 3A subunit 1)
- Slc16a4 (solute carrier family 16, member 4)
- Smad7 (SMAD family member 7)
- Sox5 (SRY-box transcription factor 5)
- Tgfbi (transforming growth factor, beta induced)
- Vcl (vinculin)
- Zfp367 (zinc finger protein 367)

Transcript models since retired from RefSeq, score 80 or more (1):
NM_139263
